Set: GEMIN2
Species: Homo sapiens
Database: Harmonizome dataset Pathway Commons Protein-Protein Interactions
Description: gem (nuclear organelle) associated protein 2. This gene encodes one of the proteins found in the SMN complex, which consists of several gemin proteins and the protein known as the survival of motor neuron protein. The SMN complex is localized to a subnuclear compartment called gems (gemini of coiled bodies) and is required for assembly of spliceosomal snRNPs and for pre-mRNA splicing. This protein interacts directly with the survival of motor neuron protein and it is required for formation of the SMN complex. A knockout mouse targeting the mouse homolog of this gene exhibited disrupted snRNP assembly and motor neuron degeneration. [provided by RefSeq, Aug 2011] (NCBI Entrez Gene Database, 8487)
Link: http://www.ncbi.nlm.nih.gov/gene/8487
Set type: interacting protein
Association: protein-protein associations from low-throughput or high-throughput protein-protein interaction data
Measurement: association by data aggregation

Genes (565):
A1CF, AAAS, ACIN1, ACTB, ADNP, AGO1, AGPS, AIFM1, AKAP8, AKAP8L, ALB, ALDOA, ALYREF, ANGPT2, ANKAR, ANKHD1, ANKRD13A, ANKRD17, ANXA2, ASPH, ATAD2, ATAD3B, ATG2B, ATP1A1, ATP2A3,
ATP5F1A, ATP6V1G2, BAG2, BAZ1B, BCLAF1, BDH1, BMI1, BOLA2, BPNT1, C19orf53, CAB39, CAD, CALB1, CALCOCO2, CALM1, CALU, CCT3, CCT4, CDIPT, CEBPZ, CEP170, CEP290, CIRBP, CKB, CKM,
CKMT1A, CLNS1A, CLPB, CNTNAP2, COG8, COPA, COPS2, COPS3, COPS4, COPS5, COPS6, COPS8, CPLX1, CPSF1, CPT1A, CRISPLD2, CRYZ, CSDE1, CTBP1, CUL4A, CWF19L1, DAZAP1, DCAF1, DCAF8, DCD,
DDA1, DDAH1, DDB1, DDX1, DDX17, DDX18, DDX20, DDX27, DDX39A, DDX47, DDX50, DECR1, DHRS2, DHX15, DHX30, DHX36, DHX37, DHX9, DICER1, DIMT1, DKC1, DLX4, DNAJA1, DNAJA2, DNAJA3,
DNAJB11, DNAJB2, DNAJB6, DNM1, DNTTIP2, DPYSL2, DRC4, DSG1, DSP, DTD1, DUS3L, DYNC1H1, DYNC1I2, DYNC1LI1, DYNLL1, E2F1, EBNA1BP2, ECH1, EEF1A1, EHHADH, EIF4A3, EIF5A, ELAVL1, EMD, ENO3,
EPRS1, ERC2, ERH, ERI1, ERLIN2, ETV5, EXOC1, EXOC4, EXOSC4, EXOSC6, FAR1, FBL, FBXO2, FH, FLG2, FLNA, FLNC, FMR1, FSCN1, FUBP1, FUBP3, FUS, FXR2, FYCO1, G3BP1,
G3BP2, GAPDH, GAR1, GCFC2, GCN1, GDI1, GDI2, GEMIN4, GEMIN5, GEMIN6, GEMIN7, GEMIN8, GNAI1, GNL3, GPC4, GPS1, GRB10, GSTM1, GTF2B, GTF3C1, GTF3C4, GUK1, H1-10, H2AC4, H3C2,
HADHA, HADHB, HBA2, HDAC11, HEATR1, HHIP, HIRIP3, HJURP, HNRNPA0, HNRNPA1, HNRNPA2B1, HNRNPA3, HNRNPAB, HNRNPC, HNRNPD, HNRNPDL, HNRNPF, HNRNPH1, HNRNPH3, HNRNPL, HNRNPR, HNRNPU, HRNR, HSD17B12, HSDL2,
HSP90AA1, HSP90AB1, HSPA5, HSPA6, HSPA8, HSPA9, HSPB1, HUWE1, IGF2BP1, IGF2BP2, IGF2BP3, IGHG1, IK, IKBKG, IKZF1, ILF2, ILF3, IMMT, IQCB1, IQGAP3, ISY1, ITGA11, KARS1, KDM1A, KHDRBS1,
KHSRP, LAS1L, LDHAL6A, LGALS1, LGALS3, LIN28B, LOX, LPCAT2, LRPPRC, LSM1, LSM11, LSM2, LSM3, LSM4, LSM6, LSM7, LTN1, MAG, MAIP1, MAP1B, MAPRE1, MATR3, MAX, MCCC2, MCF2L,
MDH1, MDN1, MLF2, MMS19, MOV10, MRPL16, MSH6, MSI2, MSR1, MYBBP1A, MYC, MYCBP2, MYH9, MYO1C, NAA38, NAP1L1, NAT10, NDUFA10, NEFM, NME4, NONO, NOP2, NOP56, NPM1, NRF1,
NUCLEOLIN, NUDT3, NUP107, NUP133, NUP153, NUP155, NUP160, NUP188, NUP205, NUP210, NUP214, NUP35, NUP37, NUP42, NUP43, NUP50, NUP54, NUP58, NUP62, NUP85, NUP88, NUP93, NUP98, NXF1, OBI1,
OXCT1, PABPC1, PABPC3, PABPN1, PAFAH1B1, PAK1IP1, PAXBP1, PCBP2, PCP4, PCP4L1, PDCD11, PEA15, PEBP1, PECR, PELP1, PES1, PFDN2, PGAM1, PGD, PGK1, PHB1, PHB2, PHIP, PML, PNN,
POLR1A, POLR1C, POLR2A, POLR2B, POLR2E, POLR3A, POLR3C, POLRMT, POM121, PPAN, PPP3R1, PPP6R1, PPP6R3, PRDX1, PRKDC, PRMT5, PRPF6, PSMA1, PSMA2, PSMA3, PSMA4, PSMA5, PSMA6, PSMA7, PSMB1,
PSMB2, PSMB3, PSMB5, PSMB6, PSMB7, PSME3, PSPC1, PTBP1, PTPN11, QDPR, QKI, RAB14, RAB1A, RAB35, RAB3C, RAD50, RAE1, RANBP2, RB1, RBBP7, RBM12B-AS1, RBM14, RBM22, RBM28, RBM34,
RBMX, RBMY1A1, RCN1, RCN2, RCOR2, RIF1, RNH1, RNPS1, RPL10, RPL11, RPL12, RPL13, RPL13A, RPL14, RPL15, RPL17, RPL18, RPL18A, RPL19, RPL21, RPL22, RPL23, RPL23A, RPL24, RPL26,
RPL26L1, RPL27A, RPL28, RPL29, RPL31, RPL35, RPL37A, RPL38, RPL4, RPL6, RPL7, RPL7A, RPL8, RPLP0, RPS10, RPS11, RPS13, RPS14, RPS15A, RPS2, RPS23, RPS24, RPS26, RPS3, RPS3A,
RPS4X, RPS4Y2, RPS5, RPS6, RPS7, RPS9, RRBP1, RRP12, RSL1D1, RTCA, RTCB, RTRAF, RUNX1, SART3, SEC16A, SEH1L, SERPINH1, SF1, SF3A1, SF3B1, SF3B2, SF3B3, SFPQ, SGPL1, SH3BGRL2,
SKP1, SLC25A3, SLC25A42, SLC25A5, SLC5A3, SLIRP, SMC1A, SMC3, SMC4, SMN2, SMYD2, SNRNP200, SNRNP70, SNRPA1, SNRPB, SNRPB2, SNRPD1, SNRPD2, SNRPD3, SNRPE, SNRPF, SNRPG, SNRPN, SNW1, SON,
SPATA24, SQOR, SRP14, SRP54, SRP9, SRRM2, SRSF1, SRSF2, SRSF3, SRSF4, SSB, SSBP1, STAG1, STRAP, STXBP1, STXBP2, STXBP3, SUGT1, SVOPL, SYN2, SYNCRIP, SYNE1, SYNE2, TAF1, TBL2,
TCP1, TEX10, TFIP11, TGS1, THBS1, THRAP3, TIA1, TIAL1, TPI1, TPR, TRIM21, TRIM25, TRMT6, TRMT61A, TSLIG2, TSLIG3A, TSLIG3B, TTC27, TTF2, TUBA1A, TUBA1B, TUBA1C, TUBA4A, TUBA4B, TUBB,
TUBB2A, TUBB3, TUBB4B, TUBB6, TUBB8, TULP3, TWF2, U2AF2, UBA52, UBE2K, UBE2V1, UBE3B, UBR5, UCHL1, UNG, UPF1, UTP14A, UTP18, UTP4, UTP6, VAMP2, WDR18, WDR33, WDR36, WDR74,
WDR77, WRNIP1, XAB2, XPOT, XRCC5, XRCC6, YBX1, YBX2, YBX3, YLPM1, YWHAB, ZC3HAV1, ZFR, ZMYM2, ZNF326
